Organism: Gallus gallus
Source: Gene Ontology annotations
Aspect: biological process
Evidence codes: IEA electronic annotation

Genes annotated directly (1):
- A0A8V0ZKV7: involved in, IEA

GO term: maintenance of ER location
Any process in which the endoplasmic reticulum is maintained in a specific location within a cell and prevented from moving elsewhere.
Identifier: GO:0051685
Synonyms: maintenance of endoplasmic reticulum localization
Parent terms: is a endoplasmic reticulum localization; is a maintenance of organelle location
